Kinase: CIT (citron rho-interacting serine/threonine kinase)
Species: Homo sapiens
Database: KEA3, ARCHS4.coexp library
Content: genes co-expressed with the kinase across public RNA-seq samples

Co-expressed genes (300):
FAM163B, OPCML, BRSK2, KCNH1, HUWE1, CAMK2B, TRRAP, NPTX1, PNMA8B, ARHGAP11A, LARP1, DDX11, FRMPD4, DNAJC6, MPRIP, SEPTIN5, ANKRD24, SPTAN1, AGAP1, SYNGR1, SNAP91, SHC3, GRM5, NGEF, PRRC2B,
NLGN2, RANGAP1, ATN1, KCNS2, PIP5K1C, SCN2A, THRA, ARHGEF25, SLC12A5, MDN1, DNM1, CPLX2, YWHAG, PSD, PLCB1, CDC42BPB, FBXO41, HPCA, SRCIN1, SLC25A23, ATP9A, KCNQ2, MICAL3, PTPN5, DYNC1H1,
POLE, DIRAS1, NAPB, HMMR, HSPA12A, MAPK8IP1, TPPP, SV2A, ASPNAT, PI4KA, NCAPH, SPTBN4, DDN, MAPK8IP2, KPNB1, KCNA2, SCN2B, TTBK1, ARPP21, FMNL2, RIMS3, TRIO, MAP1A, SMC4, GABBR1,
SPTBN1, SCAMP5, CENPF, JPH3, JPH4, HPCAL4, KIF11, PRKAR1B, ATRNL1, TMEM151B, CHRM1, PDZD4, LGI3, MDC1, NSD2, FAM131B, GNAO1, CEND1, KCNS1, KCNC1, RAPGEF4, B3GAT1, CDCA5, APP, FANCI,
PKD1, NCAPG2, ADCY1, ATP1A3, RNF112, DLG2, RAB6B, IQGAP3, KIF4A, GPR158, KIF20A, WNK1, PRRC2A, SYN2, STX1B, SNCB, MTCL1, KIAA1549L, RAB3A, CCNF, NUP205, PSD3, MYO5A, KIF3C, GTF3C1,
SYNGAP1, NCAPD2, ADGRB2, SLC6A17, ARHGAP35, SYN1, NACC1, HERC2, CLSTN3, CCNA2, RUNDC3A, PIP4K2B, RAPGEF5, SPTBN2, PACSIN1, TICRR, CLIP3, ZC3H7B, BRSK1, NDUFA5P6, CLTC, PPFIA4, TPX2, TEF, KCNJ4,
PITPNM3, PHYHIP, DLGAP1, ADAM11, LMNB2, DLGAP3, NCDN, NUCKS1, TMOD2, TNPO2, CPLX1, KIF1A, ANK2, MTURN, CADM3, HCFC1, GRIN2A, DIRAS2, AK5, PTPN11, PLK1, MTSS2, KIF2C, PPP3R1, OLFM1,
SEPTIN8, LONRF2, ANKRD52, GRIN1, KCNA1, ARHGEF4, FAIM2, KIF5A, CALM3, GABRD, ATP2B2, ARHGAP21, SV2B, STXBP1, PKP4, RBFOX1, ILF3, RPH3A, CAMK2A, NDRG4, MAPK8IP3, DLG4, ESPL1, KALRN, UNC5A,
STMN3, PREPL, EPB41L1, PHF24, KLC2, YJEFN3, DCTN1, PPFIA3, HECTD4, NYAP1, KCNQ5, PRC1, DOCK3, SSRP1, CLSTN1, FAM168A, KNDC1, CHD5, KCNJ9, ELFN2, KCNT1, IDS, TOP2A, ASPM, DYNLL2,
SLC17A7, ANLN, GIT1, LYNX1, HCN2, CNTNAP1, ADAM22, SPAG5, HJURP, GRIN2B, MTOR, LMTK3, BSN, KHSRP, RAP1GAP, SULT4A1, KIF23, ZNF365, CDCA2, FOXM1, SCN8A, GCN1, SLC8A2, AP2B1, INTS1,
UNC13A, IQSEC3, PPP2R2C, INCENP, NRXN2, ARNT2, IQSEC2, KIFC1, GABRA4, MTCL2, CKAP5, ADAM23, ARF3, PIANP, EIF4G1, GAS7, ABR, SCRN1, BUB1B, FBXL16, LRP1B, IPO7, RIMS4, ADGRB1, NCS1,
BUB1, CA11, ATP2B3, CEP55, MGAT5B, PRKDC, HNRNPU, CAMKK2, MEGF8, PDXP, ABCA2, CDCA8, SNAP25, ARHGAP32, ADGRL1, RACGAP1, GNB1, CADM2, SNPH, LMNB1, PCLO, SREBF2, SBF1, SYP, UNC80
